Compounds and their targets, Probes & Drugs
Organism: Homo sapiens

PD005760: MAPK14 (biochemical pActivity 8.51); MAPK11 (biochemical pActivity 7.82)
PD084210: MAPK14 (biochemical pActivity 8.55)
PD007563: MAPK14 (biochemical pActivity 8.59); KCNH2 (cellular pActivity 6.06)
PD081839: MAPK14 (biochemical pActivity 8.6)
PD085127: MAPK14 (biochemical pActivity 8.64)
PD081556: MAPK14 (biochemical pActivity 8.7); LCK (biochemical pActivity 5.72)
PD081127: MAPK14 (biochemical pActivity 8.74)
PD082173: MAPK14 (biochemical pActivity 8.96)
PD082347: MAPK14 (biochemical pActivity 8.96)
PD081366: MAPK14 (biochemical pActivity 9.1); CYP3A4 (biochemical pActivity 5.38)
PD008276: MAPK14 (biochemical pActivity 9.13)
PD085044: MAPK14 (biochemical pActivity 9.22)
PD082865: MAPK14 (biochemical pActivity 9.3)
PD084386: MAPK14 (biochemical pActivity 9.4)
PD083634: MAPK14 (biochemical pActivity 9.4); CYP3A4 (biochemical pActivity 5.75)
PD083810: MAPK14 (biochemical pActivity 9.52)
PD081235: MAPK14 (biochemical pActivity 9.52); CYP3A4 (biochemical pActivity 5.0)
PD084227: MAPK14 (biochemical pActivity 9.7)
PD082067: MAPK14 (biochemical pActivity 9.7); CYP3A4 (biochemical pActivity 5.22)
PD242579: MAPK14 (cellular pActivity 4.55)
FM-743: MAPK14 (cellular pActivity 4.95); MAPK11 (cellular pActivity 4.79)
MU2027: MAPK14 (cellular pActivity 5.0)
PD242963: MAPK14 (cellular pActivity 5.62)
BES-4612: MAPK14 (cellular pActivity 6.12); MAPK13 (cellular pActivity 5.72)
SJF-6677: MAPK14 (cellular pActivity 6.9); MAPK13 (cellular pActivity 6.97)
PD004751: MAPK14 (cellular pActivity 7.04)
SJF-6690: MAPK14 (cellular pActivity 7.73); MAPK13 (cellular pActivity 7.04); VHL (cellular pActivity 7.73)
PD215981: MAPK14 (cellular pActivity 7.94)
NR-6a: MAPK14 (cellular pActivity 8.14); MAPK11 (cellular pActivity 7.58)
PD139962: MAPK14 (covalent)
PD139963: MAPK14 (covalent)
PD139964: MAPK14 (covalent)
PD139965: MAPK14 (covalent)
PD139966: MAPK14 (covalent)
PD139967: MAPK14 (covalent)
PD139968: MAPK14 (covalent; biochemical pActivity 6.7); MAP4K4 (biochemical pActivity 5.38); MAPK11 (biochemical pActivity 5.27)
PD135026: MAPK14 (covalent; biochemical pActivity 7.33); MAPK10 (covalent; biochemical pActivity 8.0)
Fmu-001-367: MAPK14 (covalent; biochemical pActivity 7.44); MAPK10 (inhibitor; covalent; biochemical pActivity 9.52)
PD135064: MAPK14 (covalent; biochemical pActivity 7.46); MAPK10 (covalent; biochemical pActivity 8.1)
PD135058: MAPK14 (covalent; biochemical pActivity 8.7); MAPK10 (covalent; biochemical pActivity 8.7)
